# sterol homeostasis

Organism: Homo sapiens
Source: Harmonizome dataset GO Biological Process Annotations 2015
Set type: biological process

Any process involved in the maintenance of an internal steady state of sterol within an organism or cell. (Gene Ontology, GO_0055092)

Genes (60):
ABCA1, ABCA2, ABCG1, ABCG5, ABCG8, ACSM1, ACSM3, AKR1C1, ANGPTL3, APOA1, APOA2, APOA5, APOB, APOC2, APOC3, APOE, APOM, CAV1, CAV3, CD24, CETP, CYP7A1, DGAT2, DISP3, EHD1,
EPHX2, FABP3, FABP4, G6PC1, GPIHBP1, HPN, LAMTOR1, LCAT, LDLR, LDLRAP1, LIPC, LIPG, LRP5, MALL, MIA2, MYLIP, NCOR1, NPC1, NPC1L1, NPC2, NR1H2, NR1H3, NR5A2, NUS1, PCSK9,
PEX2, PLA2G10, PLA2G12B, PLSCR3, SCARB1, SIRT1, SOAT1, SOAT2, TMEM97, XBP1

Link: http://amigo.geneontology.org/amigo/term/GO:0055092
